abnormal reticulocyte morphology
Mus musculus, Mouse Genome Informatics, Mammalian Phenotype annotations of single-gene genotypes

any structural anomaly of immature erythrocytes characterized by a meshlike pattern of threads and particles at the former site of the nucleus

Identifier: MP:0002424
Synonyms: abnormal immature erythrocyte morphology
Parent terms: is a abnormal erythroid lineage cell morphology
Child terms with annotated genes: abnormal reticulocyte cell number (97)

Genes whose perturbation gives this phenotype (12):
- Blm (Bloom syndrome, RecQ like helicase): Blm<tm1Ches>/Blm<tm1Ches> PMID:9808625
- Bnip3l (BCL2/adenovirus E1B interacting protein 3-like): Bnip3l<Gt(XT0573)Wtsi>/Bnip3l<Gt(XT0573)Wtsi> PMID:18454133
- E2f4 (E2F transcription factor 4): E2f4<tm1Jrn>/E2f4<tm1Jrn> PMID:10983977
- Foxp3 (forkhead box P3): Foxp3<sf>/Y PMID:2320565
- hem6: hem6/hem6 PMID:18780836
- Il2 (interleukin 2): Il2<tm1Hor>/Il2<tm1Hor> PMID:7489743
- Slc7a1 (solute carrier family 7 (cationic amino acid transporter, y+ system), member 1): Slc7a1<tm1Rbmn>/Slc7a1<tm1Rbmn> PMID:9106662
- Spta1 (spectrin alpha, erythrocytic 1): Spta1<sph>/Spta1<sph> PMID:6234993; Spta1<sph-ha>/Spta1<sph-ha> PMID:6234993; Spta1<sph-2J>/Spta1<sph-2J> PMID:6234993
- Sptb (spectrin beta, erythrocytic): Sptb<ja>/Sptb<ja> PMID:6234993
- Steap3 (STEAP family member 3): Steap3<tm1.1Mdf>/Steap3<tm1.1Mdf> PMID:16227996; Steap3<tm1.1Atel>/Steap3<tm1.1Atel> PMID:18617898
- Trf (transferrin): Trf<hpx>/Trf<hpx> PMID:3681112
- Ulk1 (unc-51 like kinase 1): Ulk1<tm1.1Thsn>/Ulk1<tm1.1Thsn> PMID:18539900

Further genes annotated to more specific terms (91):
- Npm1 (nucleophosmin 1)
- Prkaa1 (protein kinase, AMP-activated, alpha 1 catalytic subunit)
- Tiparp (TCDD-inducible poly(ADP-ribose) polymerase)
- Ahsp (alpha hemoglobin stabilizing protein)
- Nfe2l2 (nuclear factor, erythroid derived 2, like 2)
- Tspo2 (translocator protein 2)
- Ldha (lactate dehydrogenase A)
- Lgmn (legumain)
- Hba-a1 (hemoglobin alpha, adult chain 1)
- C1ql4 (complement component 1, q subcomponent-like 4)
- Atad5 (ATPase family, AAA domain containing 5)
- anem
- Ank1 (ankyrin 1, erythroid)
- Epb42 (erythrocyte membrane protein band 4.2)
- Slc20a1 (solute carrier family 20, member 1)
- Xpo7 (exportin 7)
- Ttc7 (tetratricopeptide repeat domain 7)
- Myb (Myb proto-oncogene, transcription factor)
- Kel (Kell metallo-endopeptidase)
- Add2 (adducin 2)
- Slc28a1 (solute carrier family 28 (sodium-coupled nucleoside transporter), member 1)
- Itgb3 (integrin beta 3)
- Plek2 (pleckstrin 2)
- Rhbdf1 (rhomboid 5 homolog 1)
- Prkab1 (protein kinase, AMP-activated, beta 1 non-catalytic subunit)
- Epb41 (erythrocyte membrane protein band 4.1)
- Cdk5rap2 (CDK5 regulatory subunit associated protein 2)
- Slc4a4 (solute carrier family 4 (anion exchanger), member 4)
- Pura (purine rich element binding protein A)
- Slc4a1 (solute carrier family 4 (anion exchanger), member 1)
- Add1 (adducin 1)
- Nmnat3 (nicotinamide nucleotide adenylyltransferase 3)
- Ikzf1 (IKAROS family zinc finger 1)
- Pbx4 (pre B cell leukemia homeobox 4)
- Cbfa2t3 (CBFA2/RUNX1 translocation partner 3)
- Smap1 (small ArfGAP 1)
- Kitl (kit ligand)
- Pfkm (phosphofructokinase, muscle)
- Dck (deoxycytidine kinase)
- Cd59a (CD59a antigen)
- Foxo3 (forkhead box O3)
- Pklr (pyruvate kinase liver and red blood cell)
- Nckap1l (NCK associated protein 1 like)
- Fech (ferrochelatase)
- Atp4a (ATPase, H+/K+ exchanging, gastric, alpha polypeptide)
- Klf3 (Kruppel-like transcription factor 3 (basic))
- Ggct (gamma-glutamyl cyclotransferase)
- Prdx1 (peroxiredoxin 1)
- Mir144 (microRNA 144)
- Gt(ROSA)26Sor (gene trap ROSA 26, Philippe Soriano)
- Rps19 (ribosomal protein S19)
- Zfpm1 (zinc finger protein, multitype 1)
- Cd47 (CD47 antigen (Rh-related antigen, integrin-associated signal transducer))
- Lama4 (laminin, alpha 4)
- Lig1 (ligase I, DNA, ATP-dependent)
- Zfp950 (zinc finger protein 950)
- Mcm4 (minichromosome maintenance complex component 4)
- Mcm3 (minichromosome maintenance complex component 3)
- Gpi1 (glucose-6-phosphate isomerase 1)
- Hbb-b1 (hemoglobin, beta adult major chain)
- Bpgm (2,3-bisphosphoglycerate mutase)
- Flvcr1 (feline leukemia virus subgroup C cellular receptor 1)
- Prdx2 (peroxiredoxin 2)
- Hba (hemoglobin alpha chain complex)
- Hyal2 (hyaluronoglucosaminidase 2)
- Abcg5 (ATP binding cassette subfamily G member 5)
- Man2a1 (mannosidase 2, alpha 1)
- Gprc5c (G protein-coupled receptor, family C, group 5, member C)
- Uros (uroporphyrinogen III synthase)
- Cfh (complement component factor h)
- Chordc1 (cysteine and histidine rich domain containing 1)
- Tmprss6 (transmembrane serine protease 6)
- Hbb (hemoglobin beta chain complex)
- Prkg1 (protein kinase, cGMP-dependent, type I)
- Dmtn (dematin actin binding protein)
- Fbxo7 (F-box protein 7)
- Exoc6 (exocyst complex component 6)
- Prkag1 (protein kinase, AMP-activated, gamma 1 non-catalytic subunit)
- Cd59b (CD59b antigen)
- Myo1e (myosin IE)
- f
- Sgpl1 (sphingosine phosphate lyase 1)
- Tspan33 (tetraspanin 33)
- Slc11a2 (solute carrier family 11 (proton-coupled divalent metal ion transporters), member 2)
- Mir451a (microRNA 451a)
- Mfsd2b (MFSD2 lysolipid transporter B, sphingolipid)
- Rasa3 (RAS p21 protein activator 3)
- Tpi1 (triosephosphate isomerase 1)
- Mgat2 (mannoside acetylglucosaminyltransferase 2)
- Lcat (lecithin cholesterol acyltransferase)
- Hk1 (hexokinase 1)
